DNA polymerase binding
Homo sapiens, Gene Ontology annotations

Binding to a DNA polymerase.

Identifier: GO:0070182
Parent terms: is a enzyme binding
Aspect: molecular function
Evidence codes: IBA biological aspect of ancestor; IDA direct assay; IEA electronic annotation; IPI physical interaction; ISS sequence or structural similarity; TAS traceable author statement

Genes annotated directly (24):
- ACD (ACD shelterin complex subunit and telomerase recruitment factor): enables, IPI with TERT PMID:17237767; IPI with TERT (part of establishment of protein localization to telomere; occurs in shelterin complex) PMID:25172512; TAS (has input TERT; part of establishment of protein localization to telomere; part of telomere maintenance via telomerase) PMID:25467444
- CDK2AP1 (cyclin dependent kinase 2 associated protein 1): enables, IPI with POLA1 PMID:9506968
- CDT1 (chromatin licensing and DNA replication factor 1): enables, IBA
- FANCD2 (FA complementation group D2): enables, IPI with POLN PMID:19995904; IBA
- FANCI (FA complementation group I): enables, IPI with POLN PMID:19995904
- HMGB1 (high mobility group box 1): enables, IDA PMID:17803946
- HNRNPA2B1 (heterogeneous nuclear ribonucleoprotein A2/B1): enables, ISS (part of positive regulation of telomere maintenance via telomere lengthening)
- HSP90AA1 (heat shock protein 90 alpha family class A member 1): enables, IPI with TERT (part of telomerase holoenzyme complex assembly) PMID:10197982; IPI with TERT PMID:19751963; IEA
- HSP90AB1 (heat shock protein 90 alpha family class B member 1): enables, IPI with TERT (part of telomerase holoenzyme complex assembly) PMID:10197982; IPI with TERT PMID:19751963; IEA
- HSP90AB3P (heat shock protein 90 alpha family class B member 3, pseudogene): enables, IEA
- LONP1 (lon peptidase 1, mitochondrial): enables, IPI with POLG PMID:14739292
- NABP2 (nucleic acid binding protein 2): enables, IPI with TERT PMID:25589350
- NAT10 (N-acetyltransferase 10): enables, IPI with TERT PMID:18082603
- NHEJ1 (non-homologous end joining factor 1): enables, IPI with POLL PMID:30250067
- PAXX (PAXX non-homologous end joining factor): enables, IPI with POLL PMID:30250067
- PCNA (proliferating cell nuclear antigen): enables, IPI with POLN PMID:19995904; IPI with POLD1 PMID:24939902
- POLD2 (DNA polymerase delta 2, accessory subunit): enables, IPI with POLD1 PMID:9148910
- POLG2 (DNA polymerase gamma 2, accessory subunit): enables, IPI with POLG PMID:10608893
- PTGES3 (prostaglandin E synthase 3): enables, IPI with TERT (part of telomerase holoenzyme complex assembly) PMID:10197982; IPI with TERT PMID:19751963; IEA
- RAD51 (RAD51 recombinase): enables, IPI with POLN PMID:19995904
- RMRP (RNA component of mitochondrial RNA processing endoribonuclease): enables, IPI with TERT PMID:19701182
- RTEL1 (regulator of telomere elongation helicase 1): enables, IBA; IEA
- SMARCA4 (SWI/SNF related BAF chromatin remodeling complex subunit ATPase 4): enables, IPI with TERT PMID:19571879; IEA
- SMG6 (SMG6 nonsense mediated mRNA decay factor): enables, IPI with TERT PMID:17940095; IPI with TERT PMID:22011238
